# surfactant secretion

Organism: Homo sapiens
Source: Gene Ontology annotations
Aspect: biological process
Evidence codes: IEA electronic annotation; ISS sequence or structural similarity

The regulated release of surfactant by a cell or tissue.

Genes annotated directly (2):
- TMEM63A (transmembrane protein 63A): involved in, ISS; IEA
- TMEM63B (transmembrane protein 63B): involved in, ISS; IEA

Identifier: GO:0160069
Parent terms: is a secretion; part of surfactant homeostasis
